Organism: Macaca mulatta
Source: Gene Ontology annotations
Aspect: molecular function
Evidence codes: IEA electronic annotation

Genes annotated directly (2):
- TTLL6 (tubulin tyrosine ligase like 6): enables, IEA
- TTLL4 (tubulin tyrosine ligase like 4): enables, IEA

Further genes annotated to more specific terms (8):
- TTLL5 (tubulin tyrosine ligase like 5)
- TTLL2 (tubulin tyrosine ligase like 2)
- TTLL9 (tubulin tyrosine ligase like 9)
- TTLL1 (TTL family tubulin polyglutamylase complex subunit L1)
- LOC100430938
- TPGS1 (tubulin polyglutamylase complex subunit 1)
- TTLL7 (tubulin tyrosine ligase like 7)
- TTLL11 (tubulin tyrosine ligase like 11)

GO term: protein-glutamic acid ligase activity
Catalysis of the posttranslational transfer of one or more glutamate residues to a specific residue on a target protein.
Identifier: GO:0070739
Synonyms: protein glutamylase activity; protein-glutamate ligase activity
Parent terms: is a acid-amino acid ligase activity; is a catalytic activity, acting on a protein
Child terms with annotated genes: tubulin-glutamic acid ligase activity (10)
